BENZIDINE CTD 00001406
Homo sapiens, Enrichr library DSigDB

Set type: genes related to a drug: targets, kinase assay hits, perturbation signatures and literature links
Resource: http://tanlab.ucdenver.edu/DSigDB/DSigDBv1.0/

Genes (12):
- AHR (aryl hydrocarbon receptor)
- LPO (lactoperoxidase)
- MPO (myeloperoxidase)
- NAT1 (N-acetyltransferase 1)
- NAT2 (N-acetyltransferase 2)
- NFE2L2 (NFE2 like bZIP transcription factor 2)
- PLA2G3 (phospholipase A2 group III)
- PTGS1 (prostaglandin-endoperoxide synthase 1)
- PTGS2 (prostaglandin-endoperoxide synthase 2)
- RACGAP1 (Rac GTPase activating protein 1)
- TP53 (tumor protein p53)
- UGT2B7 (UDP glucuronosyltransferase family 2 member B7)
